GO term: cytoplasm protein quality control
Species: Caenorhabditis elegans
Database: Gene Ontology annotations
Description: The chemical reactions and pathways resulting in the breakdown of misfolded proteins in the cytoplasm, which are either targeted to cytoplasmic proteasomes for degradation or protected by chaperones to shield thermosensitive proteins from degradation until conditions allow disaggregation and refolding.
Identifier: GO:0140455
Parent terms: is a protein quality control for misfolded or incompletely synthesized proteins
Aspect: biological process
Evidence codes: IBA biological aspect of ancestor

Genes annotated directly (1):
- ubr-4 (UBR-type domain-containing protein): involved in, IBA
